GO term: THO complex
Species: Arabidopsis thaliana
Database: Gene Ontology annotations
Description: The THO complex is a nuclear complex that is required for transcription elongation through genes containing tandemly repeated DNA sequences. The THO complex is also part of the TREX (TRanscription EXport) complex that is involved in coupling transcription to export of mRNAs to the cytoplasm. In S. cerevisiae, it is composed of four subunits: Hpr1p, Tho2p, Thp1p, and Mft1p, while the human complex is composed of 7 subunits.
Identifier: GO:0000347
Parent terms: is a nuclear protein-containing complex
Child terms with annotated genes: THO complex part of transcription export complex (5)
Aspect: cellular component
Evidence codes: IBA biological aspect of ancestor; IDA direct assay; IEA electronic annotation

Genes annotated directly (12):
- MCM2 (minichromosome maintenance (MCM2/3/5) family protein): part of, IDA PMID:18528439; IEA
- THO2 (THO2): part of, IDA PMID:20634427; IEA
- TEX1 (Transducin/WD40 repeat-like superfamily protein): part of, IDA PMID:20634427
- THO5 (THO complex, subunit 5): part of, IDA PMID:20634427
- PRL (Minichromosome maintenance (MCM2/3/5) family protein): part of, IDA PMID:18528439
- MCM6 (minichromosome maintenance (MCM2/3/5) family protein): part of, IDA PMID:18528439; IEA
- THO7 (Tho complex subunit 7/Mft1p): part of, IDA PMID:20634427
- THO1 (nuclear matrix protein-like protein): part of, IDA PMID:20634427
- MCM3 (Minichromosome maintenance (MCM2/3/5) family protein): part of, IDA PMID:18528439; IEA
- MCM4 (Minichromosome maintenance (MCM2/3/5) family protein): part of, IDA PMID:18528439; IEA
- MCM5 (Minichromosome maintenance (MCM2/3/5) family protein): part of, IDA PMID:18528439; IEA
- DWA1 (DWD (DDB1-binding WD40 protein) hypersensitive to ABA 1): part of, IDA PMID:20634427; IBA
